# cadmium ion transmembrane transport

Organism: Homo sapiens
Source: Gene Ontology annotations
Aspect: biological process
Evidence codes: IDA direct assay; IEA electronic annotation; IGI genetic interaction; ISS sequence or structural similarity

A process in which a cadmium ion is transported from one side of a membrane to the other by means of some agent such as a transporter or pore.

Genes annotated directly (6):
- SLC11A1 (solute carrier family 11 member 1): involved in, IGI with UniProtKB:P38356 PMID:17932044
- SLC11A2 (solute carrier family 11 member 2): involved in, IDA PMID:12662899; IDA PMID:17109629; IDA PMID:25326704
- SLC30A1 (solute carrier family 30 member 1): involved in, ISS; IEA
- SLC39A14 (solute carrier family 39 member 14): involved in, IEA
- SLC39A2 (solute carrier family 39 member 2): involved in, IDA PMID:29791142
- SLC39A8 (solute carrier family 39 member 8): involved in, IDA PMID:27466201; IEA

Identifier: GO:0070574
Synonyms: cadmium ion membrane transport; transmembrane cadmium transport
Parent terms: is a cadmium ion transport; is a monoatomic cation transmembrane transport
